Charcot-Marie-Tooth disease axonal type 2K
Caenorhabditis elegans, Alliance of Genome Resources disease annotations

A Charcot-Marie-Tooth disease type 2 that has material basis in homozygous or compound heterozygous mutation in the GDAP1 gene on chromosome 8q.

Identifier: DOID:0110167
Synonyms: ARCMT2K; autosomal recessive axonal Charcot-Marie-Tooth disease disease type 2K; autosomal recessive axonal CMT4C4; autosomal recessive Charcot-Marie-Tooth disease with hoarseness; Charcot-Marie-Tooth disease, autosomal dominant, type 2K; Charcot-Marie-Tooth disease, axonal, autosomal recessive, Type 2K
Parent terms: is a Charcot-Marie-Tooth disease type 2; is a autosomal dominant disease; is a autosomal recessive disease
Evidence codes: IEA electronic annotation

Associated genes (1):
- jph-1 (Junctophilin-1): implicated via orthology, IEA based on JPH1 (Hsa)
